neuronal dense core vesicle
Xenopus laevis, Gene Ontology annotations

A dense core vesicle (granule) that is part of a neuron. These vesicles typically contain neuropeptides. They can be found in all parts of neurons, including the soma, dendrites, axonal swellings (varicosities) and synaptic terminals.

Identifier: GO:0098992
Parent terms: is a dense core granule
Child terms with annotated genes: neuronal dense core vesicle membrane (1)
Aspect: cellular component
Evidence codes: IEA electronic annotation; ISS sequence or structural similarity

Genes annotated directly (1):
- npy.S (neuropeptide Y S homeolog): located in, ISS; IEA

Further genes annotated to more specific terms (1):
- cadps.L (Ca2+ dependent secretion activator L homeolog)
